Organism: Gallus gallus
Source: Gene Ontology annotations
Aspect: molecular function
Evidence codes: IEA electronic annotation

Genes annotated directly: enables, IEA (20):
A0A8V0ZHM1, PDE10A, PDE11A, PDE1A, PDE1B, PDE3A, PDE3B, PDE4B, PDE4C, PDE4D, PDE5A, PDE6B, PDE6C, PDE6G, PDE6H, PDE7A, PDE7B, PDE8A, PDE8B, PDE9A

GO term: 3',5'-cyclic-nucleotide phosphodiesterase activity
Catalysis of the reaction: a nucleoside 3',5'-cyclic phosphate + H2O = a nucleoside 5'-phosphate.
Identifier: GO:0004114
Synonyms: 3',5' cyclic-nucleotide phosphodiesterase activity
Parent terms: is a cyclic-nucleotide phosphodiesterase activity
Child terms with annotated genes: 3',5'-cyclic-AMP phosphodiesterase activity (16); 3',5'-cGMP-stimulated cyclic-nucleotide phosphodiesterase activity (2); 3',5'-cGMP-inhibited cyclic-nucleotide phosphodiesterase activity (1); 3',5'-cyclic-GMP phosphodiesterase activity (18)
